triglyceride mobilization
Xenopus tropicalis, Gene Ontology annotations

The release of triglycerides, any triester of glycerol, from storage within cells or tissues, making them available for metabolism.

Identifier: GO:0006642
Synonyms: triacylglycerol mobilization
Parent terms: is a triglyceride metabolic process
Aspect: biological process
Evidence codes: IBA biological aspect of ancestor

Genes annotated directly (1):
- apob (apolipoprotein B): involved in, IBA
